# MYB (MYB proto-oncogene, transcription factor)

Organism: Homo sapiens
Source: ChEA3 tissue library, retina
Content: genes co-expressed with the factor in samples of this tissue

Co-expressed genes (300):
ASCL1, DENND11, GLI3, ZNF704, LGR4, PLPPR1, MAB21L1, LRRTM2, FAM184B, NWD2, SORCS1, SOX2, ILDR2, ZNF300, AIF1L, TMTC2, ARHGEF26, TTC14, HECTD2, MAGI1, LRRN3, CUX2, MARCKS, NCAM1, NEUROG2,
TFDP2, MOB3B, PTPRZ1, ZNF248, ZNF662, EPHB2, PAX6, GRIP1, FBXW7, PLXNC1, ZNF84, STON1, TIA1, SOX4, NR2E1, ADGRL2, CREBZF, CCDC14, HEYL, ZNF117, NKTR, MTERF2, VASH2, RBM5, PRDM13,
SCN3A, DMTF1, CCDC88A, CYP4F25P, RORB, NES, PTPRD, ERV3-1, ZFP62, SENP7, PURG, ARHGAP21, C2CD5, CXXC4, TMEM218, PTF1A, PNISR, TRIM24, CLK1, CLVS1, PROKR1, POU3F2, L1TD1, WDR19, STAG3,
ZEB2, LHX9, SLCO5A1, SRGAP3, SF3B1, TRIM71, UHRF2, SCN2A, MRPL9P1, SFPQ, EPHA5, CSRNP3, PTPRO, BACH2, RIPOR2, CTD-2195M15.1, DPY19L2, UBR5, AP002530.2, PLXNA2, PCGF3, RP11-488L18.6, HNRNPH1, CREB1, DAPK1,
BHLHE22, CCDC34, NSD3, PHIP, CPSF6, ANKRD20A2P, THSD7A, PCDHB15, SREK1, KIT, GTF2IP1, TRIM67, FUT9, RNPC3, RP11-480N24.4, SEMA6A, RIMS3, GPM6A, MEX3A, BCHE, GTF2IRD2B, CEP41, MEIS1, NAA16, ANAPC4,
ZBTB10, DTX4, STOX2, TRDMT1, MAP3K7, ZNF311, EPC2, MAPK8, RIMKLB, SNRPGP10, KIDINS220, KALRN, SULT1C4, MED28, HP1BP3, CTD-2517O10.5, NRARP, ZHX2, RSPO2, SLC25A27, MED23, FOXN4, TNKS, CELF2, PDE7A,
FNBP1L, ADGRA3, WDR48, MVB12B, ZNF3, RBM4B, RNF144A, AGAP4, P2RY12, CNR1, GRIN3A, PLEKHA1, TRIM45, SLC4A8, CRACD, KMT5B, PTMA, TRIM13, PGAP1, PHTF1, RP11-248C1.3, ADGRA1, PHF20L1, HNRNPDL, NHLRC3,
ADGRL3, TMTC4, GRIA2, JAKMIP2, FUBP1, ADGRB3, MED13L, RP11-195B21.3, DLL1, P2RY1, LRP6, ARGLU1, MPPED2, PPIEL, NSG2, MTERF4, ZNF454, CNOT2, KLHL7, ARHGEF19, DCAF16, SNCAIP, KIAA0408, ADAM1A, OGA,
MIR1915HG, LSM11, ZKSCAN7, POGZ, ZNF140, PRDM10, C9orf72, PAN3, CRIP3, TRMT13, TTC23L, C2orf68, NR2C2, RCBTB2, ZNF608, EML4, FZD5, TTC21B, ANKRD20A1, KLF12, CR848007.2, ZNF300P1, MSL2, C8orf44, CGN,
RPL12P30, EZH2, ZSWIM5, CNTRL, ZC2HC1A, NSUN6, RFX3, CCDC39, NBPF12, SESTD1, PPWD1, C11orf87, PRRT4, ANKRD10, PCDHB12, FAM76B, MAML1, TFAP2B, ZNF385D, TSTD2, RBPJ, CHD7, HMGB1, CEP170, UBXN7,
SSBP2, TOP2B, U2SURP, STMN1, RP11-3B12.4, USP47, SUPT20H, FYN, GLYATL1P2, SORCS2, ART3, KCNMB4, WDR27, CCNT2, E2F8, ZC3H12C, CDH12P2, CGGBP1, GRIK2, MTF2, PKIA, ZNF596, ADHFE1, NAALAD2, TOX,
ZNF22, TENM4, TSC1, EFCAB7, RGS17, RP11-798K23.5, CAMK4, LRRTM3, RP3-403A15.5, ZNF354C, EPC1, SMARCAD1, NRCAM, FAM13B, NEK3, TRIM33, CPAP, STAG1, ZSCAN23, ST6GAL2, EEPD1, MASP2, RP11-295P9.13, MTNR1A, CASTOR3P
